# GO0050770 regulation of axonogenesis

Organism: Mus musculus
Source: miEAA, miRWalk GO mature

microRNAs (12):
- mmu-let-7b-5p
- mmu-miR-149-5p
- mmu-miR-15a-5p
- mmu-miR-16-5p
- mmu-miR-17-5p
- mmu-miR-181a-5p
- mmu-miR-223-3p
- mmu-miR-24-3p
- mmu-miR-26a-5p
- mmu-miR-30e-5p
- mmu-miR-34b-5p
- mmu-miR-758-3p
